Procavia capensis habessinica: curated Gene Ontology annotations
Source: UniProt-GOA
Evidence codes: ISS sequence or structural similarity

protein homotetramerization (biological process, GO:0051289)
- AQP2 (Aquaporin-2): involved in, ISS

water transport (biological process, GO:0006833)
- AQP2: involved in, ISS

apical plasma membrane (cellular component, GO:0016324)
- AQP2: located in, ISS

basolateral plasma membrane (cellular component, GO:0016323)
- AQP2: located in, ISS

cytoplasmic vesicle membrane (cellular component, GO:0030659)
- AQP2: located in, ISS

plasma membrane (cellular component, GO:0005886)
- AQP2: located in, ISS

water channel activity (molecular function, GO:0015250)
- AQP2: enables, ISS
